# n-acetylneuraminate metabolic process

Organism: Homo sapiens
Source: Harmonizome dataset GO Biological Process Annotations
Set type: biological process
Association: gene-biological process associations from curated gene annotations
Measurement: association by literature curation

The chemical reactions and pathways involving N-acetylneuraminate, the anion of 5-(acetylamino)-3,5-dideoxy-D-glycero-D-galacto-non-3-ulosonic acid. (Gene Ontology, GO_0006054)

Genes (9):
AMDHD2, CMAS, GNE, NAGK, NANP, NPL, RENBP, ST3GAL1, ST6GAL1

Link: http://amigo.geneontology.org/amigo/term/GO:0006054
